Organism: Mus musculus
Source: Alliance of Genome Resources curated wild-type expression (part 2 of 3)
Aspect: anatomical structure

Genes expressed here, continued:
- Pip5k1a: (TS22, RNA in situ) PMID:14681479
- Slc13a1: (TS22, RNA in situ) PMID:14681479
- Mcm5 (minichromosome maintenance complex component 5): (TS22, RNA in situ) PMID:14681479
- Th: (TS28, immunohistochemistry) PMID:20079841
- Shh: (TS22, RNA in situ) PMID:14681479
- mt-Atp6: (TS22, RNA in situ) PMID:14681479
- Smc2: (TS22, RNA in situ) PMID:14681479
- Ly76: (TS20, immunohistochemistry) PMID:10490101
- Prkd3: (TS16, immunohistochemistry) PMID:18439271; (TS26, RNA in situ) PMID:16377259; 1 more
- Got1: (TS22, RNA in situ) PMID:14681479
- Tbx20: (TS23, RNA in situ) PMID:21267068; (TS28, RT-PCR) PMID:14550786; 1 more
- Vgll3: (TS28, RT-PCR) PMID:19118645; (TS28, RNA in situ) PMID:19118645
- Aldh1a2: (TS22, RNA in situ) PMID:14681479; (TS17, immunohistochemistry) PMID:10331979
- Rnf4: (TS23, knock-in reporter) PMID:20696907
- Plvap (plasmalemma vesicle associated protein): (TS15, immunohistochemistry) PMID:31813956
- Lix1: (TS22, RNA in situ) PMID:14681479
- Adap2: (TS23, RNA in situ) PMID:24711647
- Ctnna1: (TS22, RNA in situ) PMID:14681479
- Map3k12: (TS22, RNA in situ) PMID:14681479
- Tcf12: (TS22, RNA in situ) PMID:14681479
- Acadsb: (TS22, RNA in situ) PMID:14681479
- Map3k5: (TS22, RNA in situ) PMID:14681479
- Homer1: (TS22, RNA in situ) PMID:14681479
- Ca9 (carbonic anhydrase 9): (TS19, immunohistochemistry) PMID:16719910; (TS20, immunohistochemistry) PMID:16719910; 1 more
- Tpi1: (TS22, RNA in situ) PMID:14681479
- Cmya5: (TS23, RNA in situ) PMID:16407236; (TS20, RNA in situ) PMID:16407236; 1 more
- Asb4: (TS22, RNA in situ) PMID:14681479
- Cox6a2: (TS22, RNA in situ) PMID:14681479
- Nfatc1: (TS17, RNA in situ) PMID:9515963
- Katnb1: (TS15, knock-in reporter) PMID:28791777; (TS19, knock-in reporter) PMID:28791777
- Zfp788 (zinc finger protein 788): (TS22, RNA in situ) PMID:14681479
- Nudc: (TS22, RNA in situ) PMID:14681479
- Ndufa2: (TS22, RNA in situ) PMID:14681479
- Kif15: (TS22, RNA in situ) PMID:14681479
- Popdc3: (TS28, northern) PMID:10882522
- Fzd1: (TS28, knock-in reporter)
- Fzd4 (frizzled class receptor 4): (TS22, RNA in situ) PMID:14681479
- Elk1: (TS22, RNA in situ) PMID:14681479
- Mov10l1: (TS28, northern) PMID:12754203; (TS17, immunohistochemistry) PMID:11397016
- Ccn1: (TS22, RNA in situ) PMID:14681479
- Gucy1b1: (TS22, RNA in situ) PMID:14681479
- Pdhb: (TS22, RNA in situ) PMID:14681479
- Lss: (TS22, RNA in situ) PMID:12466854
- Prim1: (TS22, RNA in situ) PMID:14681479
- Ywhag: (TS22, RNA in situ) PMID:14681479
- Papss1: (TS22, RNA in situ) PMID:14681479
- Myl2: (TS28, western) PMID:8207020; (TS28, RT-PCR) PMID:8207020; 1 more
- Tgfbr1: (TS28, knock-in reporter)
- Cdh6: (TS22, RNA in situ) PMID:14681479
- Fzd2: (TS24, RNA in situ) PMID:11303904; (TS22, RNA in situ) PMID:14681479; 2 more
- Fam3b: (TS17, RNA in situ) PMID:12466854
- Gja5: (TS23, RNA in situ) PMID:21267068; (TS17, immunohistochemistry) PMID:9285645; 16 more
- Art4: (TS22, RNA in situ) PMID:14681479
- Syt2: (TS22, RNA in situ) PMID:14681479
- Hapln1: (TS16, RNA in situ) PMID:17822691
- Adrb2: (TS27, RT-PCR) PMID:11448841
- Foxc1: (TS18, RNA in situ) PMID:10474162
- Acot2: (TS22, RNA in situ) PMID:14681479
- Synpo2l: (TS16, RNA in situ) PMID:20215401; (TS21, RNA in situ) PMID:21948713
- Sgo1: (TS17, immunohistochemistry) PMID:28465207; (TS17, knock-in reporter) PMID:28465207
- Kcnk7: (TS28, RT-PCR) PMID:10206991
- Cxcr2 (C-X-C motif chemokine receptor 2): (TS21, immunohistochemistry) PMID:11444905; (TS19, immunohistochemistry) PMID:11444905; 2 more
- Ifit1: (TS22, RNA in situ) PMID:14681479
- Pde5a: (TS22, RNA in situ) PMID:14681479
- Cxcl12: (TS22, RNA in situ) PMID:14681479
- Mmp16: (TS28, knock-in reporter)
- Tmem176b: (TS22, RNA in situ) PMID:14681479
- Pofut2: (TS22, RNA in situ) PMID:14681479; (TS22, RNA in situ) PMID:12466854
- Ttn: (TS23, RNA in situ) PMID:21267068
- Abcf2 (ATP-binding cassette, sub-family F member 2): (TS22, RNA in situ) PMID:14681479
- Bhlhe22: (TS22, RNA in situ) PMID:14681479
- Inpp4b: (TS22, RNA in situ) PMID:14681479
- Ncs1: (TS28, western) PMID:21737792
- Gas1: (TS22, RNA in situ) PMID:14681479
- Bcat2: (TS22, RNA in situ) PMID:14681479
- Aebp1: (TS22, RNA in situ) PMID:14681479
- Prkca: (TS22, RNA in situ) PMID:14681479
- Cacnb1: (TS28, RT-PCR) PMID:36627242
- Notch1: (TS15, immunohistochemistry) PMID:31813956; (TS20, RNA in situ) PMID:12244553
- Cited1: (TS15, RNA in situ) PMID:9533950
- Top2a (topoisomerase (DNA) II alpha): (TS22, RNA in situ) PMID:14681479
- Ptgis: (TS22, RNA in situ) PMID:14681479
- Nrip1: (TS22, RNA in situ) PMID:14681479
- Cldn14: (TS22, RNA in situ) PMID:12466854
- Ckb: (TS22, RT-PCR) PMID:16894625
- Ifnar2: (TS22, RNA in situ) PMID:12466854
- Ugdh: (TS22, RNA in situ) PMID:14681479
- Zfp423: (TS22, RNA in situ) PMID:14681479; (TS22, RNA in situ) PMID:17953485
- Gnai2: (TS22, RNA in situ) PMID:14681479
- Rara: (TS22, RNA in situ) PMID:14681479
- Adat1: (TS22, RNA in situ) PMID:14681479
- Zfp260: (TS28, immunohistochemistry) PMID:16166646; (TS25, immunohistochemistry) PMID:16166646; 2 more
- Pbk: (TS22, RNA in situ) PMID:14681479
- Uqcr10: (TS22, RNA in situ) PMID:14681479
- Acadm: (TS22, RNA in situ) PMID:14681479
- Lclat1: (TS17, RNA in situ) PMID:20503378; (TS19, RNA in situ) PMID:20503378; 1 more
- Slc5a3: (TS22, RNA in situ) PMID:14681479
- Tm7sf3: (TS22, RNA in situ) PMID:14681479
- Myl9: (TS23, RNA in situ) PMID:21267068
- Esrrg: (TS28, knock-in reporter)
- Atp5f1a: (TS22, RNA in situ) PMID:14681479
- Ptprm: (TS15, knock-in reporter) PMID:12895029; (TS22, RNA in situ) PMID:14681479
- Gpi1: (TS22, RNA in situ) PMID:14681479
- Lmbr1l: (TS28, knock-in reporter)
- Ube3c: (TS22, RNA in situ) PMID:14681479
- Epc1: (TS28, western) PMID:17192267
- Kif5b: (TS22, RNA in situ) PMID:14681479
- Lap3: (TS22, RNA in situ) PMID:14681479
- Kdr (kinase insert domain protein receptor): (TS21, knock-in reporter) PMID:10433823; (TS22, RNA in situ) PMID:7681362; 1 more
- Npr2: (TS22, RNA in situ) PMID:14681479
- Nf2: (TS22, RNA in situ) PMID:14681479
- Optn: (TS22, RNA in situ) PMID:14681479; (TS22, RNA in situ) PMID:17953485
- Hspb8: (TS22, RNA in situ) PMID:14681479
- Cryab: (TS19, RNA in situ) PMID:8989522; (TS17, immunohistochemistry) PMID:8989522; 5 more
- Serpinf1: (TS22, RNA in situ) PMID:14681479
- Lyve1: (TS23, immunohistochemistry) PMID:19938109
- Uqcrc2 (ubiquinol cytochrome c reductase core protein 2): (TS22, RNA in situ) PMID:14681479
- Snai1: (TS22, RNA in situ) PMID:14681479
- Hmgn1: (TS22, RNA in situ) PMID:14681479; (TS22, RNA in situ) PMID:12466854
- H1f10: (TS23, RNA in situ) PMID:21267068
- Tspan5: (TS16, RNA in situ) PMID:11472858
- Myh7: (TS28, RT-PCR) PMID:28806941; (TS22, RT-PCR) PMID:28806941; 3 more
- Kcnh6: (TS21, RNA in situ) PMID:14643686
- Tmprss13: (TS28, knock-in reporter)
- Son: (TS22, RNA in situ) PMID:12466854; (TS22, RNA in situ) PMID:14681479
- Fgf14: (TS22, RNA in situ) PMID:17953485; (TS22, RNA in situ) PMID:14681479
- Dusp9: (TS22, RNA in situ) PMID:14681479
- Apba2: (TS22, RNA in situ) PMID:14681479
- Dhrs3: (TS22, RNA in situ) PMID:14681479
- Mir486 (microRNA 486): (TS28, northern) PMID:20142475
- Adarb2 (adenosine deaminase, RNA-specific, B2): (TS22, RNA in situ) PMID:14681479
- Pla2g2e: (TS22, RT-PCR) PMID:16894625
- Sema6d (sema domain, transmembrane domain (TM), and cytoplasmic domain, (semaphorin) 6D): (TS17, RNA in situ) PMID:14977921
- Dars1 (aspartyl-tRNA synthetase 1): (TS22, RNA in situ) PMID:14681479
- Ywhah (tyrosine 3-monooxygenase/tryptophan 5-monooxygenase activation protein, eta polypeptide): (TS22, RNA in situ) PMID:14681479
- Sln: (TS23, RNA in situ) PMID:21267068; (TS28, RT-PCR) PMID:25640239; 1 more
- Actn2 (actinin alpha 2): (TS22, RNA in situ) PMID:14681479
- Plcl2: (TS22, RNA in situ) PMID:14681479
- Fzd6: (TS22, RNA in situ) PMID:14681479
- Cryzl1: (TS22, RNA in situ) PMID:14681479
- Sptlc2: (TS22, RNA in situ) PMID:14681479
- Gm3012: (TS23, RNA in situ) PMID:21267068
- Adcy4 (adenylate cyclase 4): (TS22, RNA in situ) PMID:14681479
- Atp6v0e: (TS22, RNA in situ) PMID:14681479
- Adgrg6: (TS19, RNA in situ) PMID:37566066; (TS15, RNA in situ) PMID:24082093
- Rpn1 (ribophorin I): (TS22, RNA in situ) PMID:14681479
- Ank3: (TS28, RT-PCR) PMID:36627242
- Gorab: (TS28, RT-PCR) PMID:34092116
- Ube2g2: (TS22, RNA in situ) PMID:14681479
- Calm3: (TS22, RNA in situ) PMID:14681479
- Galnt18: (TS22, RNA in situ) PMID:14681479
- Slx9: (TS22, RNA in situ) PMID:12466854
- Syncrip: (TS22, RNA in situ) PMID:14681479
- Gucy1a1: (TS22, RNA in situ) PMID:14681479
- Camk2g: (TS22, RNA in situ) PMID:14681479
- Plcb3: (TS22, RNA in situ) PMID:14681479
- Neurog1: (TS22, RNA in situ) PMID:17953485
- Cdh1: (TS22, RNA in situ) PMID:14681479
- Gata1: (TS22, RNA in situ) PMID:14681479
- Ar: (TS28, RT-PCR) PMID:28806941; (TS22, RT-PCR) PMID:28806941; 3 more
- Ca10: (TS22, RNA in situ) PMID:14681479
- Cyp26b1: (TS22, RNA in situ) PMID:14681479
- Cpd: (TS22, RNA in situ) PMID:14681479
- Gja1: (TS28, immunohistochemistry) PMID:12064615; (TS20, immunohistochemistry) PMID:9285645; 9 more
- Rxrg: (TS22, RNA in situ) PMID:14681479
- Atp1b3: (TS22, RNA in situ) PMID:14681479
- Pik3c3: (TS22, RNA in situ) PMID:14681479
- Sgca: (TS20, RNA in situ) PMID:25091331; (TS21, RNA in situ) PMID:25091331
- Col2a1: (TS17, RNA in situ) PMID:12883905; (TS17, RNA in situ) PMID:8405667; 1 more
- Adcy2: (TS22, RNA in situ) PMID:14681479
- Kcnh2: (TS28, RNase protection) PMID:14643686; (TS21, RNA in situ) PMID:14643686; 1 more
- Gsk3b: (TS28, knock-in reporter)
- Irx2 (Iroquois homeobox 2): (TS22, RNA in situ) PMID:14681479
- Erg: (TS22, RNA in situ) PMID:14681479
- Pnrc1: (TS22, RNA in situ) PMID:14681479
- Gad2: (TS22, RNA in situ) PMID:17953485; (TS22, RNA in situ) PMID:14681479; 1 more
- Myl6: (TS28, western) PMID:8207020
- Mcm7: (TS22, RNA in situ) PMID:14681479
- Sucla2: (TS22, RNA in situ) PMID:14681479
- Hsd3b8: (TS22, RNA in situ) PMID:14681479
- Hprt1: (TS22, RNA in situ) PMID:14681479
- Gm6676: (TS23, RNA in situ) PMID:21267068
- Tjp1: (TS20, immunohistochemistry) PMID:40593704
- Cpxm1: (TS22, RNA in situ) PMID:14681479
- Mettl2: (TS22, RNA in situ) PMID:14681479
- Memo1: (TS22, RNA in situ) PMID:12466854; (TS22, RNA in situ) PMID:14681479
- Cdca7: (TS22, RNA in situ) PMID:14681479
- Adcy7: (TS28, knock-in reporter)
- Sfn: (TS22, RNA in situ) PMID:14681479
- Gpx1: (TS22, RNA in situ) PMID:14681479
- Pth1r: (TS19, RNA in situ) PMID:12586782
- Cerk: (TS22, RNA in situ) PMID:14681479
- Odc1: (TS22, RNA in situ) PMID:14681479
- Nr1d2: (TS22, RNA in situ) PMID:14681479
- Hgd (homogentisate 1, 2-dioxygenase): (TS22, RNA in situ) PMID:14681479
- Dpysl3: (TS22, RNA in situ) PMID:14681479
- Runx1t1: (TS22, RNA in situ) PMID:14681479
- Hsd3b7: (TS22, RNA in situ) PMID:14681479
- Ntan1: (TS22, RNA in situ) PMID:14681479
- Cdh3: (TS22, RNA in situ) PMID:14681479
- Mageh1: (TS22, RNA in situ) PMID:14681479
- Rrm1: (TS22, RNA in situ) PMID:14681479
- Tspyl2: (TS19, immunohistochemistry) PMID:12619135
- H2bc4: (TS22, RNA in situ) PMID:14681479
- Hsd3b9: (TS22, RNA in situ) PMID:14681479
- Popdc1: (TS28, northern) PMID:10882522; (TS17, RNA in situ) PMID:10882522; 3 more
- Eno2: (TS22, RNA in situ) PMID:14681479
- Gcnt1: (TS22, RNA in situ) PMID:14681479
- Got2: (TS22, RNA in situ) PMID:14681479
- Spr: (TS22, RNA in situ) PMID:14681479
- Dstn: (TS23, RNA in situ) PMID:21267068
- Itsn1: (TS22, RNA in situ) PMID:14681479
- Sdhd: (TS22, RNA in situ) PMID:14681479
- Hdac9: (TS20, RNA in situ) PMID:11390982; (TS22, RNA in situ) PMID:11390982; 1 more
- Nfya: (TS28, RT-PCR) PMID:37972593; (TS27, RT-PCR) PMID:37972593
- Atoh8: (TS17, RNA in situ) PMID:25578518; (TS19, RNA in situ) PMID:25578518; 1 more
- Cdh5: (TS22, RNA in situ) PMID:14681479
- Actr10: (TS22, RNA in situ) PMID:14681479
- Efna3: (TS22, RNA in situ) PMID:14681479
- Ryk: (TS22, RNA in situ) PMID:14681479
- Bco1: (TS22, RNA in situ) PMID:14681479
- Fgfr3: (TS22, RNA in situ) PMID:14681479
- Mccc1 (methylcrotonoyl-Coenzyme A carboxylase 1 (alpha)): (TS22, RNA in situ) PMID:14681479
- Trappc10: (TS22, RNA in situ) PMID:14681479
- Mtpn: (TS22, RNA in situ) PMID:14681479
- Ppox: (TS22, RNA in situ) PMID:14681479
- Bhlhe40: (TS15, RT-PCR) PMID:25336743
- Man2b1: (TS22, RNA in situ) PMID:14681479
- Emilin3: (TS27, RT-PCR) PMID:22334695
- Ddah2: (TS22, RNA in situ) PMID:14681479
- Mef2b: (TS15, RT-PCR) PMID:16680724
- Pitx1: (TS22, RNA in situ) PMID:14681479
- Acat2 (acetyl-Coenzyme A acetyltransferase 2): (TS22, RNA in situ) PMID:14681479
- Erbb2: (TS18, immunohistochemistry) PMID:17960183
- Epha3: (TS15, RNA in situ) PMID:11403717
- Pla2g4e: (TS22, RNA in situ) PMID:14681479
- Acsl3: (TS22, RNA in situ) PMID:14681479
- Hgf: (TS22, RNA in situ) PMID:14681479
- E2f3: (TS22, RNA in situ) PMID:14681479
- Plagl1: (TS17, RNA in situ) PMID:16193498; (TS15, RNA in situ) PMID:16193498
- Sema3c: (TS22, RNA in situ) PMID:14681479
- Jun: (TS22, RNA in situ) PMID:14681479
- Des: (TS17, immunohistochemistry) PMID:8989522
- Cdh13: (TS22, RNA in situ) PMID:17953485; (TS22, RNA in situ) PMID:14681479
- Dusp14: (TS22, RNA in situ) PMID:14681479
- Sgk3: (TS22, RNA in situ) PMID:14681479
- Rasl10b: (TS28, RT-PCR) PMID:17984325
- Rfk: (TS22, RNA in situ) PMID:14681479
- Cacna1c: (TS28, knock-in reporter)
- Srebf1: (TS22, RNA in situ) PMID:14681479
- Hmgcs2: (TS22, RNA in situ) PMID:14681479
- Rfx7: (TS22, RNA in situ) PMID:14681479
- Ndufb3: (TS22, RNA in situ) PMID:14681479
- Impdh2: (TS22, RNA in situ) PMID:14681479
- Setd4: (TS22, RNA in situ) PMID:12466854
- Armh4: (TS15, RNA in situ) PMID:31655130
- Rpp25: (TS22, RNA in situ) PMID:14681479
- Itga3: (TS22, RNA in situ) PMID:14681479
- Hs6st2: (TS22, RNA in situ) PMID:15499561; (TS15, RNA in situ) PMID:15499561
- Slc40a1: (TS28, knock-in reporter)
- Ankrd1: (TS17, RNA in situ) PMID:9278441; (TS28, RNA in situ) PMID:9382869; 1 more
- Usp16: (TS22, RNA in situ) PMID:14681479
- Ext1: (TS22, RNA in situ) PMID:14681479
- Smoc2: (TS22, immunohistochemistry) PMID:18582461
- Rpn2: (TS22, RNA in situ) PMID:14681479
- Cpe: (TS22, RNA in situ) PMID:14681479
- Kcnh7: (TS21, RNA in situ) PMID:14643686
- Llgl1: (TS22, RNA in situ) PMID:14681479
- Has2: (TS22, RNA in situ) PMID:14681479
- Pycr2: (TS22, RNA in situ) PMID:14681479
- Tcf21: (TS17, RNA in situ) PMID:9545521
- Copg1: (TS22, RNA in situ) PMID:14681479
- Hsf1 (heat shock factor 1): (TS19, immunohistochemistry) PMID:11032181
- Ap2m1: (TS22, RNA in situ) PMID:14681479
- Mtmr1: (TS22, RNA in situ) PMID:14681479
- Kpna2: (TS22, RNA in situ) PMID:14681479
- Mgp: (TS22, RNA in situ) PMID:14681479
- Tmem50b: (TS22, RNA in situ) PMID:14681479
- Popdc2: (TS17, RNA in situ) PMID:10882522; (TS23, RNA in situ) PMID:21267068; 2 more
- Atp5f1b: (TS22, RNA in situ) PMID:14681479
- Crtc2: (TS22, RNA in situ) PMID:14681479
- Aldh18a1: (TS22, RNA in situ) PMID:14681479
- Suz12: (TS17, RNA in situ) PMID:24711647
- Prodh2: (TS22, RNA in situ) PMID:14681479
- Wnt9a: (TS22, RNA in situ) PMID:14681479
- Adss1: (TS17, RNA in situ) PMID:8798436; (TS21, RNA in situ) PMID:8798436; 1 more
- Lox: (TS22, RNA in situ) PMID:14681479
- Pvalb: (TS22, RNA in situ) PMID:14681479
- Plpp3: (TS21, knock-in reporter) PMID:19123136; (TS22, RNA in situ) PMID:14681479
- Galnt17: (TS22, RNA in situ) PMID:14681479
- Prdx2: (TS22, RNA in situ) PMID:14681479
- Inmt: (TS22, RNA in situ) PMID:14681479
- Grk2: (TS19, RNA in situ) PMID:11044616
- Ngfr: (TS22, RNA in situ) PMID:14681479
- Pcbp3 (poly(rC) binding protein 3): (TS22, RNA in situ) PMID:12466854; (TS22, RNA in situ) PMID:14681479
- Dpf2: (TS22, RNA in situ) PMID:14681479
- Fhod3: (TS28, RT-PCR) PMID:36627242
- Mga: (TS20, knock-in reporter) PMID:29066359
- Nudt2: (TS22, RNA in situ) PMID:14681479
- Nrk: (TS22, RNA in situ) PMID:14681479
- Tgfb1: (TS20, RNA in situ) PMID:12815630
- Dpysl4: (TS22, RNA in situ) PMID:14681479
- Foxe3: (TS22, RNA in situ) PMID:14681479
- Matr3: (TS19, knock-in reporter) PMID:25574029
- Mmrn2: (TS28, RT-PCR) PMID:14996434
- Gm10413 (predicted gene 10413): (TS23, RNA in situ) PMID:21267068
- Elf4: (TS22, RNA in situ) PMID:14681479
- Mtap: (TS22, RNA in situ) PMID:14681479
- Cars1: (TS22, RNA in situ) PMID:14681479
- Kif11: (TS22, RNA in situ) PMID:14681479
- Mapkapk2: (TS28, knock-in reporter)
- Ddx5: (TS22, RNA in situ) PMID:14681479
- Ogt: (TS22, RNA in situ) PMID:14681479
- Ca12 (carbonic anhydrase 12): (TS21, immunohistochemistry) PMID:16719910; (TS20, immunohistochemistry) PMID:16719910; 2 more
- Satb1: (TS22, RNA in situ) PMID:14681479
- Cdh2: (TS22, RNA in situ) PMID:14681479
- Plcd1: (TS22, RNA in situ) PMID:14681479
- Tbk1 (TANK-binding kinase 1): (TS22, RNA in situ) PMID:14681479
- Gsta4: (TS22, RNA in situ) PMID:14681479
- Cpt1c: (TS22, RNA in situ) PMID:14681479
- Dusp16 (dual specificity phosphatase 16): (TS22, RNA in situ) PMID:14681479
- Ggps1: (TS21, immunohistochemistry) PMID:29444209; (TS23, immunohistochemistry) PMID:29444209; 3 more
- Mmp17: (TS17, knock-in reporter) PMID:28926609
- Vdac2: (TS22, RNA in situ) PMID:14681479
- Agpat3 (1-acylglycerol-3-phosphate O-acyltransferase 3): (TS22, RNA in situ) PMID:12466854
- Cfap410: (TS22, RNA in situ) PMID:12466854
- Nfe2l2: (TS22, RNA in situ) PMID:14681479
- Ube4b: (TS22, RNA in situ) PMID:14681479
- Dkk4: (TS22, RNA in situ) PMID:14681479
- Man1a2: (TS22, RNA in situ) PMID:14681479
- Pafah1b1: (TS22, RNA in situ) PMID:14681479
- Smc4: (TS22, RNA in situ) PMID:14681479
- Extl3: (TS22, RNA in situ) PMID:14681479
- Pwp2: (TS22, RNA in situ) PMID:12466854; (TS17, RNA in situ) PMID:12466854
- Nkx2-6 (NK2 homeobox 6): (TS15, RNA in situ) PMID:9621431
- Gabrb1: (TS22, RNA in situ) PMID:17953485; (TS22, RNA in situ) PMID:14681479
- Psat1: (TS22, RNA in situ) PMID:14681479
- Trp53bp2: (TS22, RNA in situ) PMID:14681479
- Srgap3: (TS22, RNA in situ) PMID:14681479
- Plod2: (TS22, RNA in situ) PMID:14681479
- Gpx3: (TS22, RNA in situ) PMID:14681479; (TS24, RNA in situ) PMID:9508085; 2 more
- Jam2: (TS22, RNA in situ) PMID:14681479
- Cs: (TS22, RNA in situ) PMID:14681479
- L1cam: (TS22, RNA in situ) PMID:14681479
- Lmo2: (TS22, RNA in situ) PMID:14681479
- Psap: (TS22, RNA in situ) PMID:14681479
- Runx1: (TS25, RNA in situ) PMID:7647375; (TS15, immunohistochemistry) PMID:27389484
- Arhgap31: (TS15, RNA in situ) PMID:21565291; (TS17, RNA in situ) PMID:21565291
- Polr2d: (TS22, RNA in situ) PMID:14681479
- Cdk14: (TS22, RNA in situ) PMID:14681479
- Wdr1 (WD repeat domain 1): (TS16, western) PMID:29654745; (TS17, western) PMID:29654745; 2 more
- Ext2: (TS22, RNA in situ) PMID:14681479
- Cadps (Ca2+-dependent secretion activator): (TS28, RT-PCR) PMID:17984325
- Polr1e: (TS22, RNA in situ) PMID:14681479
- Vsnl1: (TS24, immunohistochemistry) PMID:22138150; (TS22, RNA in situ) PMID:22138150; 4 more
- Sh3bgr: (TS22, RNA in situ) PMID:12466854; (TS22, RNA in situ) PMID:14681479
- Il10rb: (TS22, RNA in situ) PMID:14681479; (TS22, RNA in situ) PMID:12466854
- Ank1: (TS28, RNA in situ) PMID:20142475; (TS27, RNA in situ) PMID:20142475; 1 more
- Itga6: (TS21, RNA in situ) PMID:9019241; (TS20, RNA in situ) PMID:8573717; 4 more
- P4hb: (TS22, RNA in situ) PMID:14681479
- Chrm2: (TS27, RT-PCR) PMID:11448841
- Ces2g: (TS22, RNA in situ) PMID:14681479
- Gpx6: (TS22, RNA in situ) PMID:14681479
- Nr2f2: (TS21, RNA in situ) PMID:11382775; (TS20, RNA in situ) PMID:7708064; 3 more
- Fth1: (TS22, RNA in situ) PMID:14681479
- Fgfr1: (TS22, RNA in situ) PMID:14681479
- Id2: (TS20, RNA in situ) PMID:7637581
- Lef1: (TS22, RNA in situ) PMID:14681479
- Mcm3ap: (TS22, RNA in situ) PMID:12466854
- Ak3: (TS22, RNA in situ) PMID:14681479
- Nkx3-2: (TS22, RNA in situ) PMID:14681479
- Aldh4a1: (TS22, RNA in situ) PMID:14681479
- Crat: (TS22, RNA in situ) PMID:14681479
- Paxbp1: (TS22, RNA in situ) PMID:14681479; (TS22, RNA in situ) PMID:12466854
- Tcf7l1: (TS22, RNA in situ) PMID:14681479
- Plau: (TS22, RNA in situ) PMID:14681479
- Lrp5 (low density lipoprotein receptor-related protein 5): (TS22, RNA in situ) PMID:17953485; (TS22, RNA in situ) PMID:14681479
- Rgs4: (TS28, knock-in reporter)
- Scube3: (TS19, RNA in situ) PMID:17258941
- P4ha3: (TS22, RNA in situ) PMID:14681479
- Apoe: (TS22, RNA in situ) PMID:14681479
- H3f3a: (TS28, knock-in reporter) PMID:10556297
- Shox2: (TS20, RNA in situ) PMID:9466998
- Elk3: (TS22, RNA in situ) PMID:14681479
- Cox4i2: (TS22, RNA in situ) PMID:14681479
- Arglu1: (TS28, RT-PCR) PMID:30698747
- Frzb: (TS22, RNA in situ) PMID:14681479
- Gmppb (GDP-mannose pyrophosphorylase B): (TS22, RNA in situ) PMID:14681479
- Pknox1: (TS22, RNA in situ) PMID:12466854
- Prdx3: (TS22, RNA in situ) PMID:14681479
- Pmel: (TS22, RNA in situ) PMID:14681479
- Hlf: (TS22, RNA in situ) PMID:14681479
- Lhx9: (TS22, RNA in situ) PMID:14681479; (TS22, RNA in situ) PMID:17953485
- Ndrg2: (TS20, immunohistochemistry) PMID:16520977; (TS22, RNA in situ) PMID:14681479; 3 more
- Rps6ka2: (TS22, RNA in situ) PMID:14681479
- Acta2: (TS18, immunohistochemistry) PMID:21123999
- Pnpo: (TS22, RNA in situ) PMID:14681479
- Ptgs1 (prostaglandin-endoperoxide synthase 1): (TS22, RNA in situ) PMID:14681479
- Birc5: (TS22, RNA in situ) PMID:14681479
- Lrrc3: (TS22, RNA in situ) PMID:14681479
- Ephb4 (Eph receptor B4): (TS16, knock-in reporter) PMID:10518221
- Npepps: (TS22, RNA in situ) PMID:14681479
- Akr1d1: (TS22, RNA in situ) PMID:14681479
- Marcksl1: (TS22, RNA in situ) PMID:14681479
- Coxfa4: (TS22, RNA in situ) PMID:14681479
- Hmox2: (TS22, RNA in situ) PMID:14681479
- Map3k14: (TS22, RNA in situ) PMID:14681479
- Septin7: (TS22, RNA in situ) PMID:14681479
- Pla2g7: (TS22, RNA in situ) PMID:14681479
- Hey1: (TS17, RNA in situ) PMID:10415358; (TS17, RNA in situ) PMID:10588864; 4 more

Structure: heart atrium
Identifier: EMAPA:16688
Parent terms: part of heart
Child terms with annotated genes: common atrial chamber (143); interatrial septum (51); left atrium (93); right atrium (117); atrium endocardial lining (51); atrium cardiac muscle (166); atrium auricular region (5)
